resistance to chemicals: decreased (Aureobasidin A)
Candida albicans SC5314, Candida Genome Database phenotype annotations

Parent terms: is a resistance to chemicals: decreased

Genes whose perturbation gives this phenotype (6):
- AUR1 (inositol phosphorylceramide synthase): null, heterozygous diploid, competitive growth PMID:17604452
- CAALFM_C203830WA (diphthine--ammonia ligase): null, heterozygous diploid, competitive growth PMID:17604452
- IPT1 (inositolphosphotransferase): null, heterozygous diploid, competitive growth PMID:17604452
- KSR1 (3-dehydrosphinganine reductase): null, homozygous diploid, classical genetics PMID:16431155
- LCB2 (serine C-palmitoyltransferase): null, heterozygous diploid, competitive growth PMID:17604452
- ORM1 (sphingolipid homeostasis protein): null, heterozygous diploid, competitive growth PMID:17604452
